Organism: Xenopus laevis
Source: Alliance of Genome Resources disease annotations
Evidence codes: IEA electronic annotation

Associated genes (1):
- gc.S (group-specific component (vitamin D binding protein) S homeolog): implicated via orthology, IEA based on GC (Hsa)

Disease: blastomycosis
A primary systemic mycosis that results in a systemic fungal infection, has material basis in Blastomyces dermatitidis, transmitted by airborne spores and has symptom skin lesions, has symptom lung lesions and has symptom pleural thickening.
Identifier: DOID:12663
Synonyms: blastomyces dermatitidis Infection; blastomycoses; blastomycotic infection; Chicago disease; Gilchrist's Disease; Gilchrist Disease
Parent terms: is a primary systemic mycosis; is a dermatomycosis; is a Fungal Lung Diseases
